Organism: Homo sapiens
Source: Harmonizome dataset TargetScan Predicted Nonconserved microRNA Targets
Set type: microRNA
Association: target gene-microRNA associations predicted using nonconserved miRNA seed sequences
Measurement: association by computational motif search

Genes (223):
METTL8, CDC73, ADAMTS1, MIER1, SPMIP4, PPHLN1, OXR1, ABRA, IL17D, RNF115, TOR1AIP2, PKLR, KL, RHAG, DMAC1, TRIQK, GSKIP, TMEM182, SLC39A12, NPR3, RBM17, NCOA6, C8orf34, ZNF280D, KCTD18,
ZNF607, GBP4, GPATCH1, PRRC1, CCNI2, LETMD1, MTRR, UPF3A, ZNF138, TSPAN13, ATP6V0A2, MLF1, KLHL1, TMEM242, CDK5RAP3, CXADR, KBTBD7, HS6ST2, NKAPL, TUBB1, TSEN2, VCF2, HS3ST3A1, PCDHB7, RUFY3,
ADA2, CA12, TCF24, KIF24, ZBBX, MIS18BP1, PPP1R2, RNASE7, OPALIN, ZC3H13, CHSY1, MKRN1, ITGA2, SIAH1, STRAP, CLEC5A, CRK, MKI67, EFR3A, OXA1L, SERINC1, UBXN6, PLEKHA5, LOC100507462, PDIA6,
CLEC7A, EDN3, VXN, SERP1, CNTLN, MAGEB2, DIS3, VMA21, PPIP5K2, STAM, MAP4K5, KCTD16, UTP20, UGP2, MAP10, CDH1, EXD1, ABCA13, KICS2, TRPM7, CCDC141, NECAB1, C18orf32, SLC30A7, AFF4,
SPP1, ZNF326, ZNF230, SLCO1A2, ZNF805, RCCD1, RPL17-C18orf32, GINS4, CD200, CEMIP2, PWWP3B, EHF, FUNDC2, BEGAIN, PIK3CG, WDR17, RBM41, C2CD5, SERBP1, BCCIP, ARFGEF2, ASF1B, RNF169, CLDN10, C10orf88,
SLC44A3, ESR2, ZNF764, ZCWPW2, FBXO3, CAMLG, TMEM236, KCNAB1, ZNF793, ZBTB33, ERBIN, ZFP28, HPCAL4, FARP1, HSBP1, IFT46, JAZF1, SLC4A10, PTGFR, ALG13, ABHD6, HPGD, OSBPL9, ZNF662, SIRT3,
CREB1, RAG2, BST1, TIMM8A, CDADC1, ZNF254, TRAF6, ZNF396, ALDH1A3, RPGR, NDUFA10, PREP, HDGFL3, ARHGAP5, CPAP, SNX31, PDE1C, PGM2, LNX2, LUC7L3, RPIA, UBE2E1, DOCK8-AS1, PCDH11Y, PCDH11X,
THEM4, NUP160, ESRP1, SBNO1, MCTP1, ATP6V1C2, CYP3A43, ARHGEF38, DESI2, N4BP2L2, KIF1B, GFM1, HES6, CCN6, KNG1, SYCP3, SLC16A1, DCTN5, PTPN21, MYSM1, GPC4, SERINC5, SLC25A46, TSLIG3A, DCPH1,
TBC1D24, KMT5B, SPATA46, GBP3, ARHGAP32, CYB5B, ARL5B, RSRP1, LSM8, CLTC, MPRIP, TAGLN3, PPM1E, MRE11, SLC13A1, PAM, ZC2HC1A, SYT4, OLAH, RB1, TRMT13, FUT9, CBL

Gene set: hsa-miR-4637
Link: http://www.targetscan.org/cgi-bin/targetscan/vert_70/targetscan.cgi?mirg=hsa-miR-4637
